Organism: Homo sapiens
Source: Harmonizome dataset GWASdb SNP-Disease Associations
Set type: disease
Association: gene-disease associations by manual GWAS curation
Measurement: genetic association by data aggregation from genome-wide association and other genetic association studies

Genes (79):
- EPAS1 (endothelial PAS domain protein 1)
- ITPR2 (inositol 1,4,5-trisphosphate receptor type 2)
- ZEB2 (zinc finger E-box binding homeobox 2)
- SCARB1 (scavenger receptor class B member 1)
- PDZD2 (PDZ domain containing 2)
- CEP85L (centrosomal protein 85L)
- USP10 (ubiquitin specific peptidase 10)
- APBA2 (amyloid beta precursor protein binding family A member 2)
- TMEM44 (transmembrane protein 44)
- KAT2B (lysine acetyltransferase 2B)
- LINC00189 (long independently transcribed non-coding RNA 189)
- DCC (DCC netrin 1 receptor)
- ABCC1 (ATP binding cassette subfamily C member 1 (ABCC1 blood group))
- FARP1 (FERM, ARH/RhoGEF and pleckstrin domain protein 1)
- CACNA1C (calcium voltage-gated channel subunit alpha1 C)
- OGFRL1 (opioid growth factor receptor like 1)
- FRMD8 (FERM domain containing 8)
- ASCC2 (activating signal cointegrator 1 complex subunit 2)
- PCSK6 (proprotein convertase subtilisin/kexin type 6)
- IQSEC3 (IQ motif and Sec7 domain ArfGEF 3)
- MAN1B1 (mannosidase alpha class 1B member 1)
- SHROOM3 (shroom family member 3)
- LOC146513
- MIR99AHG (mir-99a-let-7c cluster host gene)
- CNTN4 (contactin 4)
- ZMYND15 (zinc finger MYND-type containing 15)
- TTYH1 (tweety family member 1)
- LOC100507195
- BTNL2 (butyrophilin like 2)
- ALKBH6 (alkB homolog 6, nucleotide demethylase)
- DOCK1 (dedicator of cytokinesis 1)
- CLIP3 (CAP-Gly domain containing linker protein 3)
- SRGAP1 (SLIT-ROBO Rho GTPase activating protein 1)
- PTPRO (protein tyrosine phosphatase receptor type O)
- PAQR5 (progestin and adipoQ receptor family member 5)
- GPA33 (glycoprotein A33)
- ADARB2 (adenosine deaminase RNA specific B2 (inactive))
- AIFM2 (AIF family member 2, ferroptosis suppressor)
- SP100 (SP100 nuclear body protein)
- KCNJ6 (potassium inwardly rectifying channel subfamily J member 6)
- GTSF1 (gametocyte specific factor 1)
- RNF168 (ring finger protein 168)
- FAM13A (family with sequence similarity 13 member A)
- DPH6 (diphthamine biosynthesis 6)
- FOXP1 (forkhead box P1)
- MRPL23 (mitochondrial ribosomal protein L23)
- ARHGEF10 (Rho guanine nucleotide exchange factor 10)
- PPA2 (inorganic pyrophosphatase 2)
- DLG2 (discs large MAGUK scaffold protein 2)
- PRKN (parkin RBR E3 ubiquitin protein ligase)
- GNAI1 (G protein subunit alpha i1)
- NUDT3 (nudix hydrolase 3)
- PITPNM3 (PITPNM family member 3)
- DOCK5 (dedicator of cytokinesis 5)
- CDH23 (cadherin related 23)
- DGKI (diacylglycerol kinase iota)
- TMEM222 (transmembrane protein 222)
- CEP128 (centrosomal protein 128)
- DAB1 (DAB adaptor protein 1)
- PKHD1 (PKHD1 ciliary IPT domain containing fibrocystin/polyductin)
- GABRB1 (gamma-aminobutyric acid type A receptor subunit beta1)
- AADACL3 (arylacetamide deacetylase like 3)
- ARID1A (AT-rich interaction domain 1A)
- INSC (INSC spindle orientation adaptor protein)
- LOXHD1 (lipoxygenase homology PLAT domains 1)
- MARCHF1 (membrane associated ring-CH-type finger 1)
- MTHFR (methylenetetrahydrofolate reductase)
- SLIT3 (slit guidance ligand 3)
- MROH2A (maestro heat like repeat family member 2A)
- RAI1 (retinoic acid induced 1)
- MTUS1 (microtubule associated scaffold protein 1)
- ADGRB3 (adhesion G protein-coupled receptor B3)
- SASH1 (SAM and SH3 domain containing 1)
- ONECUT2 (one cut homeobox 2)
- GPR17 (G protein-coupled receptor 17)
- AXIN2 (axin 2)
- ZC3HC1 (zinc finger C3HC-type containing 1)
- DNAH12 (dynein axonemal heavy chain 12)
- TMEM132D (transmembrane protein 132D)

Gene list: renal carcinoma
A kidney cancer that derives_from the lining of the proximal convoluted tubule (the very small tubes in the kidney that filter the blood and remove waste products). (Human Disease Ontology, DOID_4451)
Link: http://jjwanglab.org/gwasdb/gwasdb2/gwasdb2/go_trait/DOID:4451
